# NAD+ biosynthetic process

Organism: Bos taurus
Source: Gene Ontology annotations
Aspect: biological process
Evidence codes: IBA biological aspect of ancestor; IEA electronic annotation; ISS sequence or structural similarity

The chemical reactions and pathways resulting in the formation of nicotinamide adenine dinucleotide (NAD+), a coenzyme that interconverts with its reduced form, NADH, in many redox and catabolic reactions. NAD+ is derived from various sources including vitamin B3.

Genes annotated directly (3):
- HAAO (3-hydroxyanthranilate 3,4-dioxygenase): involved in, ISS; IEA
- NAMPT (nicotinamide phosphoribosyltransferase): involved in, IEA; IBA
- QPRT (quinolinate phosphoribosyltransferase): involved in, IEA; IBA

Genes annotated directly: involved in, IEA (8):
ASPDH, G5E6K1, KMO, KYNU, NADSYN1, NAPRT, NMNAT1, NMNAT2

Further genes annotated to more specific terms (4):
- AFMID (arylformamidase)
- IDO2 (indoleamine 2,3-dioxygenase 2)
- LOC790312 (purine nucleoside phosphorylase)
- PNP (purine nucleoside phosphorylase)

Identifier: GO:0009435
Synonyms: NAD (oxidized) biosynthesis; NAD (oxidized) biosynthetic process; NAD (reduced) biosynthesis; NAD (reduced) biosynthetic process; NAD anabolism; NAD biosynthesis
Parent terms: is a purine nucleotide biosynthetic process; is a nicotinamide nucleotide biosynthetic process; is a NAD+ metabolic process
Child terms with annotated genes: 'de novo' NAD+ biosynthetic process from L-tryptophan (7); NAD+ biosynthetic process via the salvage pathway (5)
